Organism: Sus scrofa
Source: Gene Ontology annotations
Aspect: cellular component
Evidence codes: IEA electronic annotation

Genes annotated directly (3):
- LAMA1 (laminin subunit alpha 1): part of, IEA
- LAMB2 (laminin subunit beta 2): part of, IEA
- LAMC1 (laminin subunit gamma 1): part of, IEA

GO term: laminin-121 trimer
A laminin complex composed of alpha1, beta2 and gamma1 polypeptide chains.
Identifier: GO:0005608
Synonyms: laminin-121 complex; laminin-3 complex
Parent terms: is a laminin trimer
